Gene list: sphingolipid metabolic process (GO:0006665)
Species: Danio rerio
Database: FishEnrichr library GO Biological Process 2018
Set type: genes annotated to a Gene Ontology biological process

Genes (34):
elovl6, arv1, ormdl2, smpd5, si:ch73-41h24, sgpl1, elovl2, b4galt6, samd8a, ormdl3, elovl7b, elovl7a, sgms1b, ugcg, sgms2a, ormdl1, hacd3, elovl8a, pdxdc1, elovl6l, sgms2b, elovl1a, elovl8b, hacd2, elovl4b,
smpd2a, hacd1, asah2, kdsr, elovl1b, smpd2b, sgms1a, elovl4a, elovl5
